# small cell carcinoma

Organism: Xenopus laevis
Source: Alliance of Genome Resources disease annotations
Evidence codes: IEA electronic annotation

A carcinoma that is an undifferentiated neoplasm composed of primitive-appearing cells.

Associated genes (14):
- tnfsf10.S (TNF superfamily member 10 S homeolog): implicated via orthology, IEA based on TNFSF10 (Hsa)
- nqo1.L (NAD(P)H dehydrogenase, quinone 1 L homeolog): implicated via orthology, IEA based on NQO1 (Hsa)
- tert.L (telomerase reverse transcriptase L homeolog): implicated via orthology, IEA based on TERT (Hsa)
- wif1.S (WNT inhibitory factor 1 S homeolog): marker via orthology, IEA based on WIF1 (Hsa)
- rb1.S (retinoblastoma 1 S homeolog): implicated via orthology, IEA based on RB1 (Hsa)
- il6.L (interleukin 6 L homeolog): marker via orthology, IEA based on IL6 (Hsa)
- il6.S (interleukin 6 S homeolog): marker via orthology, IEA based on IL6 (Hsa)
- tnf.L (tumor necrosis factor L homeolog): marker via orthology, IEA based on TNF (Hsa)
- ikzf3.S (IKAROS family zinc finger 3 S homeolog): marker via orthology, IEA based on IKZF3 (Hsa)
- tnfsf10.L (TNF superfamily member 10 L homeolog): implicated via orthology, IEA based on TNFSF10 (Hsa)
- chrm3.L (cholinergic receptor, muscarinic 3 L homeolog): marker via orthology, IEA based on CHRM3 (Hsa)
- wif1.L (WNT inhibitory factor 1 L homeolog): marker via orthology, IEA based on WIF1 (Hsa)
- ikzf3.L (IKAROS family zinc finger 3 L homeolog): marker via orthology, IEA based on IKZF3 (Hsa)
- tnf.S (tumor necrosis factor S homeolog): marker via orthology, IEA based on TNF (Hsa)

Further genes annotated to more specific terms (61):
chrna5.L, axin2l.L, xpo5.S, pik3r1.L, axin2l.S, ccnd1.L, rictor.S, kdm6a.L, acvr1b.S, grp.L, pbrm1.L, cyp24a1.L, chrnb4.S, atrx.S, eef2.L, kdm6a.S, itgb1.L, acvr1b.L, fat1.L, chrna9.L, mtor.L, lamb3.S, skp2.L, grp.S, kmt2d.L,
bcl2.S, max.S, kmt2d.S, ptk2.L, atrx.L, chrna5.S, mthfr.S, foxa1.L, foxa1.S, itgb1.S, ptk2.S, bcl2.L, lamc2.L, e2f1.S, apoa1.S, ccnd1.S, rad52.S, trpa1.S, tp73.S, e2f1.L, atm.L, pik3r1.S, mthfr.L, rarb.L, cyp24a1.S,
eef2.2.S, trpa1.L, max.L, rarb.S, fat1.S, eef2.S, rictor.L, tp73.L, chrnb4.L, apoa1.L, lama3.L

Identifier: DOID:0050685
Synonyms: oat cell carcinoma; oat cell carcinomas; SCCL; SCLC; SCLC1; small cell carcinomas
Parent terms: is a carcinoma
Child terms with annotated genes: lung small cell carcinoma (61)
